bruxism
Rattus norvegicus, Rat Genome Database disease ontology annotations

A sleep disorder that involves involuntarily grinding or clenching of the teeth while sleeping.

Identifier: DOID:2846
Synonyms: bruxism - teeth grinding; teeth grinding; teeth grinding disorder; teeth grinding disorders
Parent terms: is a tooth disease; is a sleep disorder
Child terms with annotated genes: Sleep Bruxism (1)
Evidence codes: ISO sequence orthology

Genes annotated directly (16):
- Rft1 (RFT1 glycolipid translocator homolog): ISO from ClinVar PMID:25741868
- Mks1 (MKS transition zone complex subunit 1): ISO from ClinVar PMID:16415886
- Trio (trio Rho guanine nucleotide exchange factor): ISO from ClinVar
- Cdk13 (cyclin-dependent kinase 13): ISO from ClinVar PMID:25741868
- Zbtb47 (zinc finger and BTB domain containing 47): ISO from ClinVar PMID:25741868
- Slc12a2 (solute carrier family 12 member 2): ISO from ClinVar PMID:25741868
- Cbs (cystathionine beta synthase): ISO from ClinVar PMID:10338090
- Alx4 (ALX homeobox 4): ISO from ClinVar PMID:19692347
- Sbds (Sbds, ribosome maturation factor): ISO from ClinVar PMID:12496757
- Tmem208 (transmembrane protein 208): ISO from ClinVar PMID:25741868
- Mecp2 (methyl CpG binding protein 2): ISO from ClinVar PMID:10508514
- Itpr1 (inositol 1,4,5-trisphosphate receptor, type 1): ISO from ClinVar PMID:12824425
- Gnb2 (G protein subunit beta 2): ISO from ClinVar PMID:25741868
- Polr3a (RNA polymerase III subunit A): ISO from ClinVar PMID:25741868
- Stxbp1 (syntaxin binding protein 1): ISO from ClinVar PMID:19557857
- Zswim6 (zinc finger, SWIM-type containing 6): ISO from ClinVar PMID:25741868

Further genes annotated to more specific terms (1):
- Htr2a (5-hydroxytryptamine receptor 2A)
